# exon-exon junction complex disassembly

Organism: Canis lupus familiaris
Source: Gene Ontology annotations
Aspect: biological process
Evidence codes: IBA biological aspect of ancestor; IEA electronic annotation

The disaggregation of an exon-exon junction complex into its constituent components.

Genes annotated directly (1):
- PYM1 (PYM homolog 1, exon junction complex associated factor): involved in, IEA; IBA

Identifier: GO:1903259
Synonyms: EJC disassembly
Parent terms: is a protein-containing complex disassembly
